Organism: Homo sapiens
Source: ChEA3, ARCHS4 co-expression library
Content: the 300 genes whose expression follows the factor's most closely across public RNA-seq samples

Co-expressed genes (300):
OR6C74, OR9I1, OR1B1, PPP1R10P1, GLB1L2, NPBWR1, PIGQP1, OR2T7, CLDN25, KRT8P50, FEM1AP3, GAPDHS, H2AC11, SFTPA3P, QTRT1, ZNF788P, PPP3R2, MROH2B, PNPT1, MAGEB6B, TBC1D21, USP17L23, IGKV3OR2-5, PRSS50, KCND3,
ZWILCH, OR1Q1, SLC9A3P2, KCNC1, FAM90A23, AJAP1, OR10G6, TMPPE, AQP7P5, FGFR1OP2P1, FOXK2, COX6CP11, CRHR1, KRT81, CBL, IGHV3-79, ZACN, TRIM80P, KRT125P, DEFB118, WNT4, KRT41P, KRTAP4-4, CDC42BPG, IGHV3-76,
USP17L22, OR1L3, AVL9, ZNF366, TAS2R16, PRMT8, ARHGAP25, PRDM13, MTND4P10, KRT37, TRIM51BP, SLC29A1, OR4L1, ABCC5, MID2, LINC00328-2P, GRAMD4P4, CEP72, CAD, KRT83, GRAMD4P8, SSX13P, TMEM54, POM121L2, GTF2H4,
OR4K14, KRTAP10-8, KCNN2, PRMT7, SLC15A5, IGKV2-19, SIGLEC26P, SLC6A10P, KRTAP5-3, MROH5, HNRNPFP1, IGKV2-38, KRT16P4, TRPM4, PLEKHM3, TSR1, PPIAL4E, ASS1P10, KHDC1L, RIBC2, AADACL4, SAMD11, OR4F28P, GGT5, OR13D3P,
ZNF526, CTAGE10P, PEX12P1, SEC16B, IGKV2D-38, PLAU, IFNA12P, FOXR1, PRAMEF18, OR7E96P, COX6CP3, SNX18P10, AGR2, USP17L7, ACSM5P1, SRGAP3, NKAIN1P1, MTND5P8, USP17L2, GLDCP1, SNX18P13, OR2T4, CHMP4A, HSPA8P6, PRAMEF19,
NCOA2, S100PBP, SHCBP1, ALDH1A3, MAL2, OR5T1, KRT8P47, MYBPC2, ZNF80, RAB25, FAM90A13, CYP4F35P, INGX, VN1R70P, PIGL, STARP1, ADCY8, SNX18P23, RPS11P1, FAM90A15, IGHVIII-76-1, LCN15, PRR21, OR4X2, CFAP53P1,
DPRX, DUX4L16, IGKV2D-18, GALNT6, HPCA, FAM47B, DAZ1, SPINT1, ESRP1, LAPTM4BP1, UQCRHP4, SOX15, CLDN7, ZNF331, EPCAM, ELK2BP, PKMP4, POLR1F, CCNJP1, IGLC4, SH3BP4, NDUFB4P5, LSR, TMEM91, F11R,
OR8K3, SPINT2, RBBP8NL, GRK6, AP1M2, PIK3R6, ESRP2, DNAJC15, OR5M12P, BECN2, NANOS1, VAX1, TPRX1, OR5BB1P, KLRG2, ZSCAN5B, HIGD1AP6, SACK1H, SPANXN5, BIK, GRHL2, PPFIA4, DUXA, KLF5, PKP3,
ST14, KRT8P41, NHSL3, DUX4L26, PRAMEF15, CDH1, PRAMEF22, TPRX2, TRIM51HP, BDH2P1, URAD, OR7E116P, FAM90A9, APOBEC1, CCNE1, SLC6A9, PLCE1P1, B3GNT3, PDCL3, TLR3, GOSR1, ZNF735, CHRNA10, PRAMEF6, KRT19,
PRAMEF5, KHDC1P1, TJP3, FAM86LP, HMGB1P18, ARHGEF16, KRT87P, GINS2, PRAMEF4, YBX1P1, PTPRQ, DEFB121, CBLC, C1DP2, PRR25, GRM4, ITGB1P1, HES2, SLC29A4P2, GJB3, PCOTH, MST1R, KIF17, FAM151A, BAIAP2L1,
HPDL, ATP2C2, CRB3, FREM3, PRAMEF20, KRT16P5, EPS8L2, ELMO2P1, PRAMEF9, SLC9B1P1, NIFK, NUTM2G, AMDHD1, FXYD3, ALPG, PRAMEF25, SCNN1A, CDS1, TRIM60, TRIM28, DNMT3L, IGHV3-75, PPP6R2P1, PPP2R2DP1, TP53AIP1,
CGN, TRIM75, BRDT, ATOH8, HEPHL1, GATA6, CYP2AB1P, IGKV2OR2-7, IGKV2OR2-7D, HNRNPCL3, OR10S1, ARGFX, S100A16, GRID2IP, KATNBL1P4, IGKV3-25, PGF, C2CD3, KRT18P58, EPN3, TMC4, DSG2, PRSS8, CLDN3, ANKS4B

Transcription factor: OVOL2 (ovo like zinc finger 2)
